T cells, Blood
Homo sapiens, singleCellBase

Subtypes: Mucosal-associated invariant T cells; Mucosal-associated invariant T cells (mait); Mucosal-associated invariant T cells 1; Mucosal-associated invariant T cells 17; Mucosal-associated invariant T cells ddit3+; Proliferating T cells; Proliferative T cells; RGCC T cells; Stem cell memory (scm) T cells;
Papers: Single-cell landscape of immunological responses in patients with COVID-19 | Tumor intrinsic and extrinsic determinants of response to blinatumomab in adults with B-ALL | IL-17 production by tissue-resident MAIT cells is locally induced in children with pneumonia | Immune cell profiling of COVID-19 patients in the recovery stage by single-cell sequencing | Early Detection of Peripheral Blood Cell Signature in Children Developing beta-Cell Autoimmunity at a Young Age
Tissue: Blood

Markers, PMID 32788748 (2):
TRAV1-2 SLC4A10

Markers, PMID 32881995 (2):
- TRAJ33 (T cell receptor alpha joining 33)
- TRAV1-2 (T cell receptor alpha variable 1-2)

Markers, PMID 32112047 (2):
TBX21, CD8B

Markers, PMID 32112047 (6):
BATF CCR6 GNLY HIF1A ITGAE ZBTB16

Markers, PMID 32112047 (1):
DDIT3

Markers, PMID 32377375 (2):
- TYMS (thymidylate synthetase)
- MKI67 (marker of proliferation Ki-67)

Markers, PMID 32788748 (2):
MKI67 CD3

Markers, PMID 31311800 (3):
H1-2, MYADM, RGCC

Markers, PMID 33303615 (2):
CCR7, FAS

Markers, PMID 30890702 (3):
CD3 CD4 CD8A

Markers, PMID 33296686 (2):
- IL21 (interleukin 21)
- POU2AF1 (POU class 2 homeobox associating factor 1)

Markers, PMID 31311800 (1):
- ARID5B (AT-rich interaction domain 5B)

Markers, PMID 30397350 (1):
- KLRB1 (killer cell lectin like receptor B1)

Markers, PMID 33188258 (1):
- CCR4 (C-C motif chemokine receptor 4)

Markers, PMID 33296686 (2):
IL7R CD28

Markers, PMID 28091601 (1):
NKG7

Markers, PMID 28091601 (1):
CCR10

Markers, PMID 28091601 (1):
ID3

Markers, PMID 28091601 (1):
- TNFRSF18 (TNF receptor superfamily member 18)

Markers, PMID 28854175 (3):
CD3, CD4, CD8A

Markers, PMID 29361178 (4):
CCR7, CD27, CD8A, CD8Ba

Markers, PMID 29361178 (5):
- FOXP3 (forkhead box P3)
- CMTM7 (CKLF like MARVEL transmembrane domain containing 7)
- CCR10 (C-C motif chemokine receptor 10)
- CD25
- CD52 (CD52 molecule)

Markers, PMID 29740158 (1):
- CD3

Markers, PMID 29747686 (3):
CD3G, CD3E, CD3D

Markers, PMID 29921301 (8):
CD3E, GZMA, IL7R, CD8B, NKG7, GZMH, GZMK, CD3D

Markers, PMID 29921301 (3):
CD3E, CD3D, CCR7

Markers, PMID 29921301 (4):
- CD8B (CD8 subunit beta)
- CD3D (CD3 delta subunit of T-cell receptor complex)
- CD3E (CD3 epsilon subunit of T-cell receptor complex)
- CD8A (CD8 subunit alpha)

Markers, PMID 29921301 (4):
CD3D, CD3E, CD4, IL7R

Markers, PMID 29921301 (6):
CD3D, CD3E, GZMA, GZMH, GZMK, NKG7

Markers, PMID 29946020 (1):
CD4

Markers, PMID 29946020 (2):
CD4, CD25

Markers, PMID 29946020 (2):
CD4 CD45RA

Markers, PMID 29946020 (2):
- CD4 (CD4 molecule)
- CD45RO

Markers, PMID 29946020 (1):
- CD8A (CD8 subunit alpha)

Markers, PMID 29946020 (2):
CD45RA CD8A

Markers, PMID 30016977 (4):
- IL7R (interleukin 7 receptor)
- CD3E (CD3 epsilon subunit of T-cell receptor complex)
- CD4 (CD4 molecule)
- CD3D (CD3 delta subunit of T-cell receptor complex)

Markers, PMID 30016977 (4):
GZMB, CD8A, CD3D, CD3E

Markers, PMID 30016977 (3):
CD3D CD3E TNFRSF18

Markers, PMID 30016977 (3):
CCR10, CD3D, CD3E

Markers, PMID 30016977 (3):
CD3D, CD3E, ID3

Markers, PMID 30068984 (30):
- ANKRD28 (ankyrin repeat domain 28)
- ANP32B (acidic nuclear phosphoprotein 32 family member B)
- CDK6 (cyclin dependent kinase 6)
- CYTL1 (cytokine like 1)
- EBPL (EBP like)
- EEF2 (eukaryotic translation elongation factor 2)
- EGFL7 (EGF like domain multiple 7)
- EIF3E (eukaryotic translation initiation factor 3 subunit E)
- FAM30A (family with sequence similarity 30 member A)
- HMGA1 (high mobility group AT-hook 1)
- HNRNPA1 (heterogeneous nuclear ribonucleoprotein A1)
- HOPX (HOP homeobox)
- HSP90AB1 (heat shock protein 90 alpha family class B member 1)
- IMPDH2 (inosine monophosphate dehydrogenase 2)
- LDHB (lactate dehydrogenase B)
- NPM1 (nucleophosmin 1)
- PRSS57 (serine protease 57)
- RP11-620J15.3
- RPL10A (ribosomal protein L10a)
- RPL3 (ribosomal protein L3)
- RPL5 (ribosomal protein L5)
- RPLP0 (ribosomal protein lateral stalk subunit P0)
- RPSA (ribosomal protein SA)
- SNHG32 (small nucleolar RNA host gene 32)
- SNHG7 (small nucleolar RNA host gene 7)
- SNHG8 (small nucleolar RNA host gene 8)
- SOX4 (SRY-box transcription factor 4)
- SPINK2 (serine peptidase inhibitor Kazal type 2)
- STMN1 (stathmin 1)
- ZFAS1 (ZNFX1 antisense RNA 1)

Markers, PMID 31719197 (4):
- PRF1 (perforin 1)
- GZMB (granzyme B)
- GZMH (granzyme H)
- GZMA (granzyme A)

Markers, PMID 33296686 (4):
CSF2, GNLY, IFNG, PRF1

Markers, PMID 31311800 (2):
JCHAIN PLD4

Markers, PMID 30742126 (6):
CD27, CD28, CD7, ICOS, TNFRSF4, TNFRSF9

Markers, PMID 30742126 (5):
- BTLA (B and T lymphocyte associated)
- HAVCR2 (hepatitis A virus cellular receptor 2)
- LAG3 (lymphocyte activating 3)
- PD1
- SLAMF1 (signaling lymphocytic activation molecule family member 1)

Markers, PMID 32042196 (3):
FGFBP2 GNLY GZMH

Markers, PMID 30550791 (5):
HAVCR2, LAG3, PD1, PDCD1, TIGIT

Markers, PMID 32764665 (4):
- NKG7 (natural killer cell granule protein 7)
- CD3D (CD3 delta subunit of T-cell receptor complex)
- PTPRC (protein tyrosine phosphatase receptor type C)
- IL7R (interleukin 7 receptor)

Markers, PMID 32788748 (2):
- TRGV9 (T cell receptor gamma variable 9)
- TRDV2 (T cell receptor delta variable 2)

Markers, PMID 31118283 (3):
NKG7, CD3E, TRDC

Markers, PMID 31118283 (25):
- PRF1 (perforin 1)
- CCL3 (C-C motif chemokine ligand 3)
- PLAC8 (placenta associated 8)
- TRGC2 (T cell receptor gamma constant 2)
- GZMH (granzyme H)
- CD63 (CD63 molecule)
- TRBC2 (T cell receptor beta constant 2)
- CMC1 (C-X9-C motif containing 1)
- HOPX (HOP homeobox)
- GZMB (granzyme B)
- IFITM1 (interferon induced transmembrane protein 1)
- IFITM2 (interferon induced transmembrane protein 2)
- TYROBP (transmembrane immune signaling adaptor TYROBP)
- EFHD2 (EF-hand domain family member D2)
- KLRF1 (killer cell lectin like receptor F1)
- NKG7 (natural killer cell granule protein 7)
- GSTP1 (glutathione S-transferase pi 1)
- KLF2 (KLF transcription factor 2)
- KLRC2 (killer cell lectin like receptor C2)
- SUB1 (SUB1 regulator of transcription)
- FCGR3A (Fc gamma receptor IIIa)
- CCL4 (C-C motif chemokine ligand 4)
- C12orf75 (chromosome 12 open reading frame 75)
- GNLY (granulysin)
- FGFBP2 (fibroblast growth factor binding protein 2)

Markers, PMID 31118283 (13):
- ZFP36L2 (ZFP36 like 2 zinc finger CCCH-type)
- TRAC (T cell receptor alpha constant)
- IL7R (interleukin 7 receptor)
- TRGC1 (T cell receptor gamma constant 1)
- KLRC1 (killer cell lectin like receptor C1)
- CD52 (CD52 molecule)
- LTB (lymphotoxin beta)
- ALOX5AP (arachidonate 5-lipoxygenase activating protein)
- CD44 (CD44 molecule (IN blood group))
- NOSIP (nitric oxide synthase interacting protein)
- JUN (Jun proto-oncogene, AP-1 transcription factor subunit)
- GZMK (granzyme K)
- NFKBIA (NFKB inhibitor alpha)

Markers, PMID 31118283 (3):
CD3E, NKG7, TRDC

Markers, PMID 31118283 (25):
C12orf75, CCL3, CCL4, CD63, CMC1, EFHD2, FCGR3A, FGFBP2, GNLY, GSTP1, GZMB, GZMH, HOPX, IFITM1, IFITM2, KLF2, KLRC2, KLRF1, NKG7, PLAC8, PRF1, SUB1, TRBC2, TRGC2, TYROBP

Markers, PMID 31118283 (13):
- GZMK (granzyme K)
- CD44 (CD44 molecule (IN blood group))
- ZFP36L2 (ZFP36 like 2 zinc finger CCCH-type)
- CD52 (CD52 molecule)
- KLRC1 (killer cell lectin like receptor C1)
- LTB (lymphotoxin beta)
- ALOX5AP (arachidonate 5-lipoxygenase activating protein)
- TRGC1 (T cell receptor gamma constant 1)
- TRAC (T cell receptor alpha constant)
- IL7R (interleukin 7 receptor)
- NFKBIA (NFKB inhibitor alpha)
- NOSIP (nitric oxide synthase interacting protein)
- JUN (Jun proto-oncogene, AP-1 transcription factor subunit)

Markers, PMID 31413257 (1):
CD3D

Markers, PMID 31311800 (1):
- SELL (selectin L)

Markers, PMID 31792411 (1):
CD8A

Markers, PMID 30397350 (2):
CCR7 SELL

Markers, PMID 33046887 (1):
- FAS (Fas cell surface death receptor)

Markers, PMID 32255672 (2):
CD45RO CD4

Markers, PMID 31311800 (4):
RPL36A, PIK3IP1, CCR7, NELL2

Markers, PMID 32042196 (3):
- LEF1 (lymphoid enhancer binding factor 1)
- TCF7 (transcription factor 7)
- CCR7 (C-C motif chemokine receptor 7)

Markers, PMID 32788748 (2):
- CCR7 (C-C motif chemokine receptor 7)
- CD3

Markers, PMID 32255672 (2):
- CD4 (CD4 molecule)
- CD45RA

Markers, PMID 30397350 (3):
IL7R, FOXP3, IL2RA

Markers, PMID 30550791 (2):
- CD3E (CD3 epsilon subunit of T-cell receptor complex)
- FOXP3 (forkhead box P3)

Markers, PMID 31337116 (2):
CAPG, HSPE1

Markers, PMID 31591579 (2):
- FOXP3 (forkhead box P3)
- CD4 (CD4 molecule)

Markers, PMID 32783915 (5):
- TNFRSF4 (TNF receptor superfamily member 4)
- TIGIT (T cell immunoreceptor with Ig and ITIM domains)
- IKZF2 (IKAROS family zinc finger 2)
- FOXP3 (forkhead box P3)
- IL2RA (interleukin 2 receptor subunit alpha)

Markers, PMID 32255672 (2):
CD25, CD4

Markers, PMID 30564855 (13):
CCL5, CCR7, CD3D, CD3E, CD4, CD5, CD8A, CD8B, GZMA, GZMH, GZMK, IL2RA, MAL

Markers, PMID 30567574 (5):
- CD3D (CD3 delta subunit of T-cell receptor complex)
- CD3E (CD3 epsilon subunit of T-cell receptor complex)
- CD3G (CD3 gamma subunit of T-cell receptor complex)
- CD4 (CD4 molecule)
- CD45RA

Markers, PMID 30567574 (5):
CD8A, CD3E, CD3G, CD3D, CD45RA

Markers, PMID 30692607 (1):
- CD3E (CD3 epsilon subunit of T-cell receptor complex)

Markers, PMID 30810468 (2):
CD8A, CD3D

Markers, PMID 31013254 (4):
CD69 HNF1A NR4A2 TCF7

Markers, PMID 31013254 (3):
GZMA, IL-32, KLRG1

Markers, PMID 31013254 (2):
NR4A1, NR4A2

Markers, PMID 31013254 (1):
- PRDM1 (PR/SET domain 1)

Markers, PMID 31013254 (2):
- CCL4 (C-C motif chemokine ligand 4)
- FOS (Fos proto-oncogene, AP-1 transcription factor subunit)

Markers, PMID 31013254 (1):
- XK (X-linked Kx blood group antigen, Kell and VPS13A binding protein)

Markers, PMID 31235963 (2):
CD8A, SELL

Markers, PMID 31235963 (1):
CCR7

Markers, PMID 31316748 (1):
CD3E

Markers, PMID 31332193 (3):
- CCL5 (C-C motif chemokine ligand 5)
- TRAC (T cell receptor alpha constant)
- CD3D (CD3 delta subunit of T-cell receptor complex)

Markers, PMID 31345789 (1):
CD3D

Markers, PMID 31474370 (3):
- CD3D (CD3 delta subunit of T-cell receptor complex)
- CD7 (CD7 molecule)
- CD2 (CD2 molecule)

Markers, PMID 31474370 (3):
CD2, CD3D, CD7

Markers, PMID 31610612 (5):
- CD2 (CD2 molecule)
- CD4 (CD4 molecule)
- CD3D (CD3 delta subunit of T-cell receptor complex)
- CD3G (CD3 gamma subunit of T-cell receptor complex)
- CD3E (CD3 epsilon subunit of T-cell receptor complex)

Markers, PMID 31630146 (4):
CD3D, CD3E, CD8A, CD4

Markers, PMID 31719197 (2):
- CD3
- TRAC (T cell receptor alpha constant)

Markers, PMID 31792411 (1):
CD3D

Markers, PMID 31827280 (1):
CD3

Markers, PMID 31857391 (6):
- CD8A (CD8 subunit alpha)
- GNLY (granulysin)
- CD4 (CD4 molecule)
- GZMA (granzyme A)
- CD3
- GZMK (granzyme K)

Markers, PMID 31857391 (11):
- CD3
- CD4 (CD4 molecule)
- CD8A (CD8 subunit alpha)
- CTLA4 (cytotoxic T-lymphocyte associated protein 4)
- FOXP3 (forkhead box P3)
- IKZF2 (IKAROS family zinc finger 2)
- IKZF4 (IKAROS family zinc finger 4)
- IL2RA (interleukin 2 receptor subunit alpha)
- LAG3 (lymphocyte activating 3)
- LGMN (legumain)
- TNFRSF18 (TNF receptor superfamily member 18)

Markers, PMID 31857391 (5):
- CD3
- CD4 (CD4 molecule)
- CD8A (CD8 subunit alpha)
- IFNG (interferon gamma)
- TBX21 (T-box transcription factor 21)

Markers, PMID 31857391 (7):
- CD3
- CD4 (CD4 molecule)
- CD8A (CD8 subunit alpha)
- GATA-3
- IL13 (interleukin 13)
- IL4 (interleukin 4)
- PTGDR2 (prostaglandin D2 receptor 2)

Markers, PMID 31857391 (5):
CD8A, KLRB1, CD3, CD4, CCR4

Markers, PMID 31857391 (6):
BCL6, CD3, CD4, CD8A, CXCR5, PDCD1

Markers, PMID 31857391 (6):
- CCR7 (C-C motif chemokine receptor 7)
- CD3
- CD4 (CD4 molecule)
- CD8A (CD8 subunit alpha)
- IL7R (interleukin 7 receptor)
- LEF1 (lymphoid enhancer binding factor 1)

Markers, PMID 31857391 (5):
CD25, CD4, CD3, CD8A, CD69

Markers, PMID 31907413 (2):
GATA3, KLRB1

Markers, PMID 31907413 (2):
KLRB1, GATA3

Markers, PMID 31966074 (18):
- AQP3 (aquaporin 3 (Gill blood group))
- CAMK4 (calcium/calmodulin dependent protein kinase IV)
- CD27 (CD27 molecule)
- CD3D (CD3 delta subunit of T-cell receptor complex)
- CD3E (CD3 epsilon subunit of T-cell receptor complex)
- CD5 (CD5 molecule)
- IL32 (interleukin 32)
- IL7R (interleukin 7 receptor)
- INPP4B (inositol polyphosphate-4-phosphatase type II B)
- ITGB1 (integrin subunit beta 1)
- LDHB (lactate dehydrogenase B)
- LEF1 (lymphoid enhancer binding factor 1)
- LIME1 (Lck interacting transmembrane adaptor 1)
- LTB (lymphotoxin beta)
- NOSIP (nitric oxide synthase interacting protein)
- PIK3IP1 (phosphoinositide-3-kinase interacting protein 1)
- SARAF (store-operated calcium entry associated regulatory factor)
- TCF7 (transcription factor 7)

Markers, PMID 31968262 (1):
CD3E

Markers, PMID 32023469 (1):
- CD3D (CD3 delta subunit of T-cell receptor complex)

Markers, PMID 32023469 (1):
CD3D

Markers, PMID 32034137 (4):
LCK IL7R CD3D CD3E

Markers, PMID 32034137 (4):
- CD3D (CD3 delta subunit of T-cell receptor complex)
- CD3E (CD3 epsilon subunit of T-cell receptor complex)
- IL7R (interleukin 7 receptor)
- LCK (LCK proto-oncogene, Src family tyrosine kinase)

Markers, PMID 32042039 (3):
- CD8A (CD8 subunit alpha)
- CD4 (CD4 molecule)
- CD3D (CD3 delta subunit of T-cell receptor complex)

Markers, PMID 32251450 (2):
CD4 CD8A

Markers, PMID 32257537 (2):
CD4, CXCR3

Markers, PMID 32257537 (2):
CD4 CXCR3

Markers, PMID 32382059 (3):
- CD4 (CD4 molecule)
- DUSP2 (dual specificity phosphatase 2)
- KLRB1 (killer cell lectin like receptor B1)

Markers, PMID 32415257 (1):
CD3D

Markers, PMID 32415749 (1):
NKG7

Markers, PMID 32415749 (1):
IL2

Markers, PMID 32415749 (1):
- ISG15 (ISG15 ubiquitin like modifier)

Markers, PMID 32415749 (2):
IL9, IL5

Markers, PMID 32415749 (3):
FOXP3, IFNG, IL17A

Markers, PMID 32470390 (1):
CD3D

Markers, PMID 32692727 (5):
- CD3D (CD3 delta subunit of T-cell receptor complex)
- IL7R (interleukin 7 receptor)
- TRBC2 (T cell receptor beta constant 2)
- CCR7 (C-C motif chemokine receptor 7)
- TRAC (T cell receptor alpha constant)

Markers, PMID 32723919 (1):
CD3D

Markers, PMID 32747558 (4):
- CD3D (CD3 delta subunit of T-cell receptor complex)
- CD3E (CD3 epsilon subunit of T-cell receptor complex)
- CD7 (CD7 molecule)
- GZMA (granzyme A)

Markers, PMID 32755564 (4):
- CCR7 (C-C motif chemokine receptor 7)
- CD4 (CD4 molecule)
- CD8A (CD8 subunit alpha)
- SELL (selectin L)

Markers, PMID 32783915 (4):
CCR7, ITGB1, KLRG1, SELL

Markers, PMID 32783915 (4):
- PRF1 (perforin 1)
- GZMK (granzyme K)
- KLRB1 (killer cell lectin like receptor B1)
- KLRG1 (killer cell lectin like receptor G1)

Markers, PMID 32788748 (2):
CD3, PRF1

Markers, PMID 32810439 (5):
CD8A, CST7, GZMA, GZMB, NKG7

Markers, PMID 32822091 (4):
- CD7 (CD7 molecule)
- CD8A (CD8 subunit alpha)
- IL7R (interleukin 7 receptor)
- CD3D (CD3 delta subunit of T-cell receptor complex)

Markers, PMID 32841218 (3):
- S100A4 (S100 calcium binding protein A4)
- IL7R (interleukin 7 receptor)
- CCR7 (C-C motif chemokine receptor 7)

Markers, PMID 32978242 (2):
- IL7R (interleukin 7 receptor)
- CCR7 (C-C motif chemokine receptor 7)

Markers, PMID 33096020 (7):
CD38, CD40LG, HLA-DR, PD-1, CD69, TNFRSF9, PDCD1

Markers, PMID 33155517 (5):
- CD2 (CD2 molecule)
- CD27 (CD27 molecule)
- CD3D (CD3 delta subunit of T-cell receptor complex)
- CD3E (CD3 epsilon subunit of T-cell receptor complex)
- CD3G (CD3 gamma subunit of T-cell receptor complex)

Markers, PMID 33248817 (2):
CD3E CD3D

Markers, PMID 33409501 (4):
HAVCR2, LAG3, PDCD1, TIGIT
